Organism: Mus musculus
Source: Enrichr library MGI Mammalian Phenotype Level 3
Set type: genes associated with a phenotype

Genes (635):
Abcb4, Acadvl, Acox1, Actb, Adam15, Adipoq, Afp, Agtr2, Aicda, Aip, Akt1, Akt2, Akt3, Alox15, Ambn, Amhr2, Anxa7, Apc, Apex1, Apmt1, Apmt2, Ar, Arid4a, Dok1, Atf2,
Atg4c, Atm, Atp2a2, Atp2c1, Aurka, B2m, Bad, Bag1, Bard1, Bcl2, Bcl2l1, Becn1, Bhlha15, Bin1, Bin3, Blnk, Bmf, Bmi1, Bmpr1a, Bomb1, Braf, Brca1, Brca2, Btg3, Bts1,
Bts2, Bub1, Bub1b, Bub3, Cables1, Cat, Cav1, Ccl2, Ccnd1, Ccnd3, Ccndbp1, Ccne1, Ccng1, Ccs1, Cd151, Cd19, Cd226, Cd34, Cdc20, Cdc25a, Cdh13, Cdk11b, Cdk2, Cdk4, Cdk5rap2,
Cdk6, Cdkn1a, Cdkn1b, Cdkn2a, Cdkn2b, Cdkn2c, Cdsn, Cdx2, Ceacam1, Cebpa, Cebpb, Cers2, Chd2, Chek1, Chek2, Chfr, Chordc1, Chuk, Cks1b, Col1a1, Crebbp, Crkl, Csf2, Ctnnb1, Ctnnd1,
Ctsb, Ctsg, Ctsz, Cul4a, Cxcr3, Cxcr6, Cyld, Ahrr, Cyp1a2, Cyp1b1, Cyp2e1, Cytip, Dcn, Ddb2, Dek, Dgkd, Dgki, Dicer1, Dkc1, DMQ2, Dmtf1, Dnai7, Dnd1, Dnmt1, Dok2,
Dok3, Dph1, Drd2, E2f1, E2f4, Eaf2, Eef1a1, Eef1e1, Egr1, Eif2s2, Eif4e, Emv30, Entpd5, Eomes, Ep300, Epha2, Ephx1, Erbb2, Ercc1, Ercc2, Ercc6, Ercc8, Errfi1, Esam, Esl1,
Esr1, Esr2, Ets2, Etv4, Etv6, Ewsr1, Exo1, Ext1, F2rl1, F2rl2, Fah, Fancd2, Fancm, Fasl, Fas, Fbxw7, Fen1, Fes, Fgf2, Fgfr2, Fgfr4, Fhit, Flcn, Fli1, Fn1,
Fntb, Foc1, Folr1, Fos, Foxm1, Foxn1, Foxo1, Foxo3, Foxq1, Fshr, Fzr1, Gadd45a, Gast, Gct1, Gct4, Gct7, Gct8, Gct9, Ggta1, Gli1, Glipr1, Gnai2, Gnmt, Gnrh1, Gprc5a,
Grb2, Gstp1, Gstp2, Gtf2ird1, H13, H19, H2-Ob, H2ax, Hace1, Hcif1, Hck, Hcs1, Hcs2, Hcs3, Hcs4, Hcs5, Hcs6, Hcs7, Hcst, Hephl1, Hic1, Hif1a, Hint1, Hip1, Hipk1,
Hivep3, Hmga1, Hmgn1, Hpcr1, Hpcr2, Hprt1, Hr, Hras, Htatip2, Id2, Ifnar1, Ifnar2, Ifngr1, Igh, Igh-V, Igha, Ighm, Ikbkg, Ikzf1, Ikzf3, Il10, Il12a, Il12b, Il12rb2, Il23a,
Il2rg, Il6, Il6st, Ing1, Inha, Ip6k2, Iqgap1, Iqgap2, Irf1, Irf4, Irf8, Itgav, Itgb1, Itih4, Jak2, Junb, Kat5, Kcmf1, Kitl, Klf4, Klrk1, Kmt2a, Kras, Krt10, Krt14,
Ksr1, Lats1, Lig1, Lig4, lla, Lmo2, Lmo7, Ltbp4, Ly6a, Lyr2, Lyst, Lzts1, Mad1l1, Mad2l1, Map3k1, Map3k6, Map3k7, Mapk14, Mapk8, Mapkapk5, Mastr, Mc1r, Mclr, Mcm2, Mcm3,
Mcm4, Mdm2, Mdm4, Melm1, Melm2, Melm3, Men1, Met, Mfge8, Mgat3, Mgat5, Mgmt, Mif, Mir15a, Mir16-1, MLEU1, MLEU2, MLEU3, MLEU4, MLEU5, Mlh1, Atr, Mmp11, Mmp19, Mmp7,
Mmp8, Mmp9, Mmtp1, Mnt, Mos, Mom7, Moo1, Moo2, Mp53d1, Mp53d2, Mp53d3, Mpg, Mre11a, Msh2, Msh3, Msh6, Msmb, Msmr1, Msmr2, Mtbp, Mtes1, Mtv2, Muc1, Muc2, Mus81,
Mutyh, Mxi1, Myf6, Mzf1, Nbn, Ncoa3, Neil1, Nf1, Nf2, Nfe2, Nfe2l1, Nfe2l2, Nhej1, Nit1, Nkx2-1, Nkx2-9, Nkx3-1, Nme1, Myc, Nos2, Npm1, Nqo1, Nqo2, Nr0b1, Nr4a1,
Nuak2, Nudt1, Ogg1, Ossc1, Ossc2, Ott, Papg1, Paqr3, Par1, Parms1, Pas1, Pas1c, Pas2, Pas5b, Pas7, Pas8, Pas9, Pax6, Pax7, Pctm, Pctr2, Pcts, Pcyt1b, Pcyts1, Pcyts2,
Pcyts3, Pcyts4, Pcyts5, Pcyts6, Pdcd4, Per2, Pex5, Pgct1, Pgr, Piga, Pik3ca, Pik3cb, Pla2g4a, Plau, PLBCQ6, Plcd1, Plce1, PLDMQ1, PLDMQ3, PLDMQ4, PLDMQ5, Plg, Plk1, Plk3, Pml,
Pms2, POATS1, Pold1, Pole, Polh, Pomc, Ppard, Pparg, PPD, Ppm1d, Prdm2, Prdx1, Prf1, Prkaca, Prkar1a, Prkca, Prkch, Prkcq, Prkdc, Prl, Prlr, Psca, Psl2, Psl4, Psmb8,
Psmb9, Psme1, Psme2, Ptch1, Pten, Ptger1, Ptger2, Ptger4, Ptgs2, Ptk2, Ptprc, Ptprj, Ptprt, Pvr, Rab25, Rac3, Rad50, Rad9a, Rae1, Rag1, Rag2, Ralgds, Ramls1, Ramls2, Ranbp2,
Rassf1, Rb1, Rbbp8, Recql4, Ret, Rev3l, Rgs5, RGSC1033, RGSC1049, RGSC1050, RGSC1324, RGSC1328, RGSC142, RGSC682, RGSC814, Rgv1, Rhob, Rhoc, Rigi, Ril1, Ril2, Ril3, Rint1, Rnf8, Robo1,
Rpa1, Rr149356, Rrsv, Runx1, Rv2, Rv3, Rvil1, Rxra, Ryr2, S100a4, Sav1, Scc11, Scc12, Scc13, Scc15, Scc2, Scc4, Scc6, Scc7, Scc8, Scc9, Sdc1, seb, Sell, Sfn,
Spp1, Shc1, Sipa1, Sirt1, Skil, Skts-fp2, Skts1, Skts10, Skts11, Skts12, Skts13, Skts2, Skts4, Skts5, Skts6, Skts7, Skts8, Skts9, Slc52a2, Slc7a11, Sluc10, Sluc18, Sluc25, Smad3, Smad4,
Smad9, Smarca4, Smarcb1, Soat1, Socs1, Sod2, Spi1, Spn, Sppl2b, Spry2, Sptbn1, SRCR, Srpx, Ssbp2, Ssic1, Stat1, Stat3, Stat5a, Stat5b, Stk11, Stk3, Stk4, Suds3, Sufu, Suprmam1,
Suv39h1, Suv39h2, Taf4, Tbx21, Tcf3, Terc, Terf1, Tert, Tff1, Tgct1, Tgct2, Tgct3, Tgct5, Tgfb1, Tgfbi, Tgfbr2, Thbs1, Thbs2, Thim, Thrb, Thyls2, Tiam1, Tlag1, Tlag2, Tlsm1,
Tlyr1, Tnfrsf13b, Tnfrsf1a, Tnfrsf1b, Tnfsf10, Tnk1, Tnxb, Tom1l2, Trex2, Trim24, Trp53, Trp53bp1, Trp53bp2, Trp53inp1, Trp73, Trpv1, Tsc1, Tsc2, Tsil, Tspan33, Ttc7, Tusc2, Txnip, Uaca, Ung,
Urah, Vhl, Blm, Wif1, Wrn, Wwox, Xpa, Xpc, Xrcc6, Zeb1

Set: MP0002166 altered tumor susceptibility
